steroid hormone biosynthetic process
Homo sapiens, Harmonizome dataset GO Biological Process Annotations 2025

Link: http://amigo.geneontology.org/amigo/term/GO:0120178
Set type: biological process
Association: gene-biological process associations from curated gene annotations
Measurement: association by literature curation

Genes (23):
- AKR1B1 (aldo-keto reductase family 1 member B)
- AKR1B15 (aldo-keto reductase family 1 member B15)
- CYP11A1 (cytochrome P450 family 11 subfamily A member 1)
- CYP11B1 (cytochrome P450 family 11 subfamily B member 1)
- CYP11B2 (cytochrome P450 family 11 subfamily B member 2)
- CYP17A1 (cytochrome P450 family 17 subfamily A member 1)
- CYP19A1 (cytochrome P450 family 19 subfamily A member 1)
- CYP21A2 (cytochrome P450 family 21 subfamily A member 2)
- HSD17B1 (hydroxysteroid 17-beta dehydrogenase 1)
- HSD17B11 (hydroxysteroid 17-beta dehydrogenase 11)
- HSD17B2 (hydroxysteroid 17-beta dehydrogenase 2)
- HSD17B3 (hydroxysteroid 17-beta dehydrogenase 3)
- HSD17B6 (hydroxysteroid 17-beta dehydrogenase 6)
- HSD17B7 (hydroxysteroid 17-beta dehydrogenase 7)
- HSD17B8 (hydroxysteroid 17-beta dehydrogenase 8)
- HSD3B1 (hydroxy-delta-5-steroid dehydrogenase, 3 beta- and steroid delta-isomerase 1)
- HSD3B2 (hydroxy-delta-5-steroid dehydrogenase, 3 beta- and steroid delta-isomerase 2)
- MBD4 (methyl-CpG binding domain 4, DNA glycosylase)
- SERPINA6 (serpin family A member 6)
- SRD5A1 (steroid 5 alpha-reductase 1)
- SRD5A2 (steroid 5 alpha-reductase 2)
- SRD5A3 (steroid 5 alpha-reductase 3)
- TSPO (translocator protein)
